HOXD10 (homeobox D10)
Homo sapiens, ChEA3 tissue library, fibroblast

Content: genes co-expressed with the factor in samples of this tissue

Co-expressed genes (300):
HOXD11, HOXD13, HOXD9, PRDM13, PDX1, HOXB9, POU4F1, HOXA10, CDX2, BARHL2, RP6-24A23.6, RHOXF1P3, NKX2-4, HOXD12, CLEC4F, E2F6P4, RADX, NKX2-5, EN2, HMX1, SPDYC, ZNF768, HEY1, AMOT, SMIM45,
SHISA8, CD207, ZCCHC12, FOXC1, HOXA9, RPS2, HAPLN2, TMEM74B, IRS4, LBX1, SPINK2, CA8, CA2, SCML1, PRSS30P, ESX1, HPS4, DUSP15, E2F2, NUP62CL, CYP4F32P, FOXL2NB, ZC3H11A, ZNF703, DPYSL5,
GBX1, ALDH5A1, ALPK2, HS6ST2, ADCK2, MAPK8IP2, HOXA11, NBPF15, SLC44A5, RPL3, GTPBP3, SRSF11, RPS4X, TSC22D3, STX1B, RBM26, BCOR, FHL1, HOXA13, DDX17, WHAMMP2, MOXD1, SHOX2, ACAD11, GSTM3P1,
HOXD8, RPL5P17, RACK1, CBX6, ZFP69, ATP6V0E1P1, RHOXF1, PARP6, RP11-104D3.2, BANF1P1, THRAP3, BRD2, FLT4, GATD1, RPSAP13, MASP1, TECRP2, EEF1A1P24, RPL41P2, LUC7L2, MAGEB18, SIDT2, CSPG5, ACSS1, RPL39,
SUGT1P2, ZNF24, ADCY4, EIF5AP3, LONRF2, UQCRHP3, MECP2, ASIC3, DCAF10, PRR5-ARHGAP8, DUSP9, MTR, HSPE1P3, HOXD4, GAPDHP63, EBF4, SOWAHC, PNMA8A, DCST2, DCLK2, RASGRP4, CEBPA, CCDC200, CXCL16, PRR14,
AKT3, IFIT1P1, GRIA3, RAB11FIP2, FOXRED2, HAND2, OPN1MW, ZNF783, ATF4, AP000936.1, SLAIN1, MTND2P16, AKIRIN2P1, CFAP263, MAB21L1, RP11-85G20.2, HSPB3, BHMT2, MAZ, AGKP1, BP-2171C21.4, EGLN1, TRIM52, IGLVIVOR22-1, PRRT4,
RRP7BP, MKX, NHLH2, H1-0, GABRE, ARPIN, PYGL, BMP7, TUBGCP6, KCNMB3, RP11-1212A22.4, RP11-314N13.10, RPSAP53, KIRREL3, GAPDHP44, RP4-580O19.2, FAM199X, NRG4, ALDOAP1, ACTG1P17, USP22, TBPL2, CHD2, CEP97, PABPC4L,
PGK1P2, HOXD3, SLC25A27, EEF1A1P25, TLE4, RASGEF1C, COQ8A, GAPDHP29, IRX5, ITGA2B, TNFAIP2, RP13-210D15.9, MID2, UBBP1, NPM1P9, ZC3H11B, RP11-277I20.3, TFAP2A, SPEN, SYP, INPP4B, ZNF37BP, CBY2, TENT5C, TUBBP5,
RPL17P20, VARS2, KCNJ4, SLC47A2, PTPN13, GPANK1, EMILIN3, SH2B1, PLEKHH3, MTCO2P19, RPS11P5, CEP164, BTF3L4P3, PSMD8P1, AMBN, TXLNA, DLX4, HMGB1P14, CEACAM22P, CSNK1E, CIROZ, PHYHD1, NUP133, CTC-448F2.3, HERC2P2,
SMARCC2, MEMO1P3, HCLS1, AC156455.2, CALML4, EP400P1, ARHGEF4, ULK2, AC006445.6, RP11-214N15.5, LRCH2, AF131215.1, EZH1, EEF1A1P2, HSP90AA6P, RPS4XP17, DADB-110M10.7, XXBAC-BPG32J3.19, POTEKP, LILRB1, UBL4B, TUBB8P6, RPL36A, CCNG2, HOXC13,
RHOXF1P1, RNF40, RPL34P33, RBM5, HDAC1, NRN1, AC068137.13, EMD, GPR50, RPSAP11, RP11-64K7.1, SCUBE3, RP11-305L7.5, DOP1A, A1BG, LGMNP1, FMN2, GLRXP3, TTC7A, TBCAP1, SNRNP70, CTB-85P21.1, HOXC11, RP11-44N17.1, KRT90P,
RPS15AP9, IRF2BP2, KCNA7, FOXK2, RPL23AP32, TOR1AIP2, KRTAP19-1, TPD52, RPS7P6, KHDC4, RIOK1, RP11-1029M24.1, GNAZ, MLLT6, MEPE, RPL4, USP43, IQCB1, TMEM65, TWIST1, MYL6P2, EEF1A1P7, PTGFRN, RPL36AP6, RP11-126D17.1
